GO term: growth hormone secretion
Species: Macaca mulatta
Database: Gene Ontology annotations
Description: The regulated release of growth hormone from secretory granules into the blood.
Identifier: GO:0030252
Synonyms: somatotropin secretion
Parent terms: is a peptide hormone secretion
Aspect: biological process
Evidence codes: IBA biological aspect of ancestor; IEA electronic annotation

Genes annotated directly (3):
- GHRH (growth hormone releasing hormone): involved in, IBA
- CDK16 (cyclin dependent kinase 16): involved in, IEA
- RAB1A (RAB1A, member RAS oncogene family): involved in, IEA
